GO term: embryonic digestive tract morphogenesis
Species: Xenopus tropicalis
Database: Gene Ontology annotations
Description: The process in which the anatomical structures of the digestive tract are generated and organized during embryonic development. The digestive tract is the anatomical structure through which food passes and is processed.
Identifier: GO:0048557
Parent terms: is a embryonic organ morphogenesis; part of digestive tract morphogenesis; part of embryonic digestive tract development
Aspect: biological process
Evidence codes: ISS sequence or structural similarity

Genes annotated directly (2):
- tcf21 (transcription factor 21): acts upstream of or within, ISS
- id2 (inhibitor of DNA binding 2): acts upstream of or within, ISS
